Organism: Homo sapiens
Source: Enrichr library Rummagene signatures
Set type: gene sets mined from supplementary tables of open-access papers
Resource: https://rummagene.com/

Labelled up (140):
CIB1, ITGB4, PRSS2, PSG9, PSG6, PRSS3, FOS, SERPINF1, ZYX, ZFP36L2, MUC5AC, DSP, JUN, IFITM3, ECM1, TSPAN8, ISG20, RASSF7, SERPINA3, TRIM29, CAPG, GPX1, CFB, KLF4, CEACAM1,
F3, ASS1, VCAN, SMG1, LAMA3, TFF1, STX1A, CEACAM5, IRF9, PRSS3P2, CDH17, INPP1, SFN, SEMA4D, EFNA1, OAS1, HLA-DRB3, FYN, PYGB, EPCAM, CAPZB, IGFBP3, JUNB, ST3GAL1, SERPINB5,
DOC2A, F5, IFITM2, MFAP5, SDC4, AGTR1, ADM, PSG8, PSG7, MT1X, GSN, DSC2, FGG, FGB, TALDO1, MUC1, HLA-DRB4, AK3, GRB10, ANG, SERPINA1, ERBB3, PXDN, KRT17, PSG1,
LGALS4, HLA-DRB5, SELENOW, ANXA8L1, CST3, PPP2R2A, SEMA3B, LAMB3, NDRG1, DYRK2, AKAP13, RBMS1, MUC5B, IL1R2, SLPI, TXNIP, CREB3L1, SUSD6, RARRES1, ADD3, LGALS9C, LGALS3, PRSS1, GPX3, ARID3A,
ALOX5, COL1A1, PSG3, CDH1, S100A2, ALDH2, HLA-DRB1, DDR1, LGALS9B, MT2A, PSG4, C4BPA, CHD4, TAGLN, MARK3, CDK10, RHOB, TEP1, HOXB5, CEACAM7, IFIT3, CD44, MSLN, NCOR2, CA9,
IL4R, ANXA8, CFD, MMP2, SLC6A8, LGALS9, METAP2, MXI1, COL17A1, PLAUR, CEACAM6, IGFBP7, ZFP36, POLR2A, LIMK2

Gene set: PMC193633-gb-2003-4-7-r46-s3.xls-up T A549-ABLIM1
Study: PMC193633
